Organism: Homo sapiens
Source: miEAA, GO Annotations indirect mature

microRNAs (43):
hsa-miR-6499-3p, hsa-miR-6867-3p, hsa-miR-188-5p, hsa-miR-6800-3p, hsa-miR-4651, hsa-miR-4787-5p, hsa-miR-6842-5p, hsa-miR-363-5p, hsa-miR-5587-3p, hsa-miR-7110-5p, hsa-miR-20a-3p, hsa-miR-6763-3p, hsa-miR-4707-5p, hsa-miR-608, hsa-miR-3692-3p, hsa-miR-1470, hsa-miR-587, hsa-miR-4772-3p, hsa-miR-4537, hsa-miR-455-3p, hsa-miR-4667-3p, hsa-miR-1247-5p, hsa-miR-1224-3p, hsa-miR-6745, hsa-miR-5088-3p,
hsa-miR-5193, hsa-miR-25-3p, hsa-miR-4685-3p, hsa-let-7e-5p, hsa-miR-6880-5p, hsa-miR-7113-3p, hsa-miR-6851-5p, hsa-miR-6516-5p, hsa-miR-498-5p, hsa-miR-6866-3p, hsa-miR-6086, hsa-miR-7847-3p, hsa-miR-660-3p, hsa-miR-377-5p, hsa-miR-26b-5p, hsa-miR-3689d, hsa-miR-6752-5p, hsa-miR-4287

microRNA set: anandamide 14,15 epoxidase activity (GO:0062189)
